Relations of Homo sapiens FBXO25 in curated interaction databases, through Pathway Commons

FBXO25 interacts with ACTB (IntAct/BioGRID) [PMID 20473970]; ACTBL2 (BioGRID) [PMID 20473970]; ACTG1 (BioGRID) [PMID 20473970]; ALB (BioGRID) [PMID 20473970]; ANKRD13A (BioGRID) [PMID 23940030]; APLF (BioGRID) [PMID 23940030]; ARHGAP1 (IntAct/BioGRID) [PMID 26186194, 28514442, 33961781]; ATAD3A (BioGRID) [PMID 20473970]; ATAD3B (BioGRID) [PMID 20473970]; ATP1A1 (BioGRID) [PMID 20473970]; ATP1A2 (BioGRID) [PMID 20473970]; ATP2A2 (BioGRID) [PMID 20473970]; ATP5F1A (BioGRID) [PMID 20473970]; ATP5F1B (BioGRID) [PMID 20473970]; AXL (BioGRID) [PMID 23940030]; BAG5 (BioGRID) [PMID 20473970]; BMX (BioGRID) [PMID 23940030]; BORCS5 (BioGRID) [PMID 20473970]; BRME1 (BioGRID) [PMID 23940030]; C7orf50 (BioGRID) [PMID 23940030]; CAD (BioGRID) [PMID 20473970]; CAND1 (IntAct/BioGRID) [PMID 20473970]; CCT4 (BioGRID) [PMID 20473970]; CCT5 (BioGRID) [PMID 20473970]; CCT6A (BioGRID) [PMID 20473970].
FBXO25 interacts with CCT7 (BioGRID) [PMID 20473970]; CCT8 (BioGRID) [PMID 20473970]; CDK5RAP2 (BioGRID) [PMID 21988832]; CDK9 (BioGRID) [PMID 23940030]; CENPB (BioGRID) [PMID 23940030]; CFL1 (BioGRID) [PMID 20473970]; COPA (BioGRID) [PMID 20473970]; CSE1L (BioGRID) [PMID 20473970]; CUL1 (IntAct/BioGRID/HPRD) [PMID 16278047, 16714087, 20473970]; CXXC4 (BioGRID) [PMID 20473970]; DARS1 (BioGRID) [PMID 20473970]; DBN1 (BioGRID) [PMID 20473970]; DCX (BioGRID) [PMID 23940030]; DDX42 (BioGRID) [PMID 23940030]; DEPTOR (BioGRID) [PMID 23940030]; DNAJA1 (BioGRID) [PMID 20473970]; DNAJB2 (BioGRID) [PMID 23940030]; DNAJC7 (BioGRID) [PMID 20473970]; DNAJC8 (BioGRID) [PMID 23940030]; DYRK3 (BioGRID) [PMID 23940030]; DYRK4 (BioGRID) [PMID 23940030]; EEF1A2 (BioGRID) [PMID 20473970]; EEF2 (BioGRID) [PMID 20473970]; EGFR (BioGRID) [PMID 23940030]; EID3 (BioGRID) [PMID 23940030].
FBXO25 interacts with EIF4E2 (BioGRID) [PMID 23940030]; ELK1 (BioGRID) [PMID 23940030, 33428929]; ENO1 (BioGRID) [PMID 20473970]; EPN1 (BioGRID) [PMID 23940030]; FBXO32 (BioGRID) [PMID 20473970]; FKBP3 (BioGRID) [PMID 23940030]; FKBP5 (IntAct) [PMID 25036637]; FLII (BioGRID) [PMID 20473970]; G3BP1 (BioGRID) [PMID 23940030]; GFAP (BioGRID) [PMID 20473970]; GRK2 (BioGRID) [PMID 23940030]; GSN (BioGRID) [PMID 20473970]; GTF2B (BioGRID) [PMID 23940030]; GTF2IRD2 (BioGRID) [PMID 20473970]; H2BC21 (BioGRID) [PMID 20473970]; HAX1 (BioGRID) [PMID 32893878]; HIP1 (BioGRID) [PMID 23940030]; HMCES (BioGRID) [PMID 23940030]; HNRNPF (BioGRID) [PMID 20473970]; HP1BP3 (BioGRID) [PMID 23940030]; HSP90AA1 (IntAct/BioGRID) [PMID 22939624, 25036637]; HSP90AB1 (IntAct) [PMID 22939624]; HSPA2 (BioGRID) [PMID 20473970]; HSPA5 (BioGRID) [PMID 20473970]; HSPA8 (BioGRID) [PMID 20473970].
FBXO25 interacts with HSPA9 (BioGRID) [PMID 20473970]; IGBP1 (BioGRID) [PMID 20473970]; IL21 (BioGRID) [PMID 23940030]; ILRUN (BioGRID) [PMID 23940030]; IMPDH2 (BioGRID) [PMID 20473970]; ING3 (BioGRID) [PMID 23940030]; IPO7 (BioGRID) [PMID 20473970]; IQGAP1 (BioGRID) [PMID 20473970]; IRS1 (BioGRID) [PMID 23940030]; JHY (BioGRID) [PMID 23940030]; KDR (BioGRID) [PMID 23940030]; KRT8 (BioGRID) [PMID 23940030]; LMCD1 (BioGRID) [PMID 23940030]; LRPPRC (BioGRID) [PMID 20473970]; LUC7L (BioGRID) [PMID 23940030]; MARS1 (BioGRID) [PMID 20473970]; MAT2B (BioGRID) [PMID 23940030]; MCM3 (BioGRID) [PMID 20473970]; MCM7 (BioGRID) [PMID 20473970]; MPRIP (BioGRID) [PMID 20473970]; MSH6 (BioGRID) [PMID 20473970]; MTHFD1 (BioGRID) [PMID 20473970]; MYH10 (BioGRID) [PMID 20473970]; MYH11 (BioGRID) [PMID 20473970]; MYH14 (BioGRID) [PMID 20473970].
FBXO25 interacts with MYH9 (BioGRID) [PMID 20473970]; MYL12B (BioGRID) [PMID 20473970]; MYL9 (BioGRID) [PMID 20473970]; MYO1A (BioGRID) [PMID 20473970]; MYO1B (BioGRID) [PMID 20473970]; MYO1C (BioGRID) [PMID 20473970]; MYO1D (BioGRID) [PMID 20473970]; MYO5A (BioGRID) [PMID 20473970]; MYO6 (BioGRID) [PMID 20473970]; NAP1L1 (BioGRID) [PMID 20473970]; NCL (BioGRID) [PMID 20473970]; NDUFV1 (IntAct) [PMID 32814053]; NKX2-5 (BioGRID) [PMID 25725482]; NPEPPS (BioGRID) [PMID 20473970]; NPM1 (BioGRID) [PMID 20473970]; NSRP1 (BioGRID) [PMID 23940030]; NUAK1 (BioGRID) [PMID 23940030]; ODF2 (BioGRID) [PMID 23940030]; ORC4 (BioGRID) [PMID 21988832]; PADI4 (BioGRID) [PMID 23940030]; PAK4 (BioGRID) [PMID 23940030]; PAWR (BioGRID) [PMID 20473970]; PCK1 (BioGRID) [PMID 23940030]; PDGFRA (BioGRID) [PMID 23940030]; PFKP (BioGRID) [PMID 20473970].
FBXO25 interacts with PHGDH (BioGRID) [PMID 20473970]; PIP4K2C (BioGRID) [PMID 23940030]; PNPO (IntAct/BioGRID) [PMID 26186194, 28514442, 33961781]; POU2F1 (BioGRID) [PMID 32335130]; PPID (BioGRID) [PMID 23940030]; PPP1R12A (BioGRID) [PMID 20473970]; PPP1R8 (BioGRID) [PMID 23940030]; PRKCA (BioGRID) [PMID 23940030]; PRKG2 (BioGRID) [PMID 23940030]; PRMT5 (BioGRID) [PMID 20473970]; PRR15 (BioGRID) [PMID 23940030]; PRRG1 (BioGRID) [PMID 23940030]; PSMC1 (BioGRID) [PMID 20473970]; PSMC3 (BioGRID) [PMID 20473970]; PSMC5 (BioGRID) [PMID 20473970]; PSMD11 (BioGRID) [PMID 20473970]; PSMD2 (BioGRID) [PMID 20473970]; PSMD3 (BioGRID) [PMID 20473970]; PSMD4 (BioGRID) [PMID 20473970, 23940030]; PSMD6 (BioGRID) [PMID 20473970]; RABEP2 (BioGRID) [PMID 23940030]; RAI14 (BioGRID) [PMID 20473970]; RARA (BioGRID) [PMID 20473970]; RBM8A (BioGRID) [PMID 23940030]; RBX1 (BioGRID) [PMID 16714087].
FBXO25 interacts with RHBDD1 (BioGRID) [PMID 23940030]; RIOK3 (BioGRID) [PMID 23940030]; RPAP3 (BioGRID) [PMID 23940030]; RPL12 (BioGRID) [PMID 20473970]; RPN1 (BioGRID) [PMID 20473970]; RPN2 (BioGRID) [PMID 20473970]; RPS10 (BioGRID) [PMID 23940030]; RPS27A (BioGRID) [PMID 20473970]; RPS6KB2 (BioGRID) [PMID 23940030]; RPS8 (BioGRID) [PMID 20473970]; RUVBL1 (BioGRID) [PMID 20473970]; RUVBL2 (BioGRID) [PMID 20473970]; SAMHD1 (BioGRID) [PMID 23940030]; SCRN1 (BioGRID) [PMID 33961781]; SERBP1 (BioGRID) [PMID 23940030]; SH3KBP1 (BioGRID) [PMID 20473970]; SKP1 (IntAct/BioGRID/HPRD) [PMID 16278047, 16714087, 18287534, 20473970, 32296183]; SMC3 (BioGRID) [PMID 20473970]; SPECC1L (BioGRID) [PMID 20473970]; STAC (BioGRID) [PMID 23940030]; SUGT1 (IntAct) [PMID 25036637]; SYTL2 (BioGRID) [PMID 23940030]; TBX5 (BioGRID) [PMID 25725482]; TCEAL2 (BioGRID) [PMID 23940030]; TCEANC (BioGRID) [PMID 23940030].
FBXO25 interacts with TCP1 (BioGRID) [PMID 20473970]; TCP10L (BioGRID) [PMID 23940030]; TMA7 (BioGRID) [PMID 23940030]; TMOD3 (BioGRID) [PMID 20473970]; TNIP2 (BioGRID) [PMID 23940030]; TRIP13 (BioGRID) [PMID 20473970]; TRUB1 (BioGRID) [PMID 23940030]; TTC9C (BioGRID) [PMID 20473970]; TUBA1C (BioGRID) [PMID 20473970]; TUBA4A (BioGRID) [PMID 20473970]; TUBB1 (BioGRID) [PMID 20473970]; TUBB2A (BioGRID) [PMID 20473970]; TUBB3 (BioGRID) [PMID 20473970]; TUBB4A (BioGRID) [PMID 20473970]; TUBB4B (BioGRID) [PMID 20473970]; TWF1 (BioGRID) [PMID 23940030]; UACA (BioGRID) [PMID 20473970]; UBE2D3 (BioGRID) [PMID 16714087]; UBE2E3 (IntAct/BioGRID) [PMID 26186194, 28514442]; UBQLN1 (BioGRID) [PMID 23940030]; UBQLN2 (BioGRID) [PMID 23940030]; UNC45A (BioGRID) [PMID 20473970]; VIM (BioGRID) [PMID 20473970]; WDSUB1 (BioGRID) [PMID 23940030]; XPO1 (BioGRID) [PMID 20473970].
FBXO25 interacts with XPOT (BioGRID) [PMID 20473970].
FBXO25 is in a complex with CUL1 (IntAct) [PMID 14681455, 15520277, 34445249, 34513836]; RBX1 (IntAct) [PMID 14681455, 15520277, 34445249, 34513836]; SKP1 (IntAct) [PMID 14681455, 15520277, 34445249, 34513836].